# thiamine binding

Organism: Candida dubliniensis CD36
Source: Gene Ontology annotations
Aspect: molecular function
Evidence codes: IEA electronic annotation

Binding to thiamine (vitamin B1), a water soluble vitamin present in fresh vegetables and meats, especially liver.

Genes annotated directly (1):
- CD36_53570 (thiamine diphosphokinase): enables, IEA

Identifier: GO:0030975
Synonyms: thiamin binding; vitamin B1 binding
Parent terms: is a vitamin binding; is a cation binding; is a alcohol binding; is a heterocyclic compound binding; is a sulfur compound binding
